Transcription factor: MYB77 (AT3G50060) (part 5 of 6)
Species: Arabidopsis thaliana
Database: AGRIS AtRegNet

DAP-seq targets, PMID 27203113, continued:
AT5G40270, AT5G40275, AT5G40320, AT5G40340, AT5G40382, AT5G40400, AT5G40405, AT5G40450, AT5G40460, AT5G40470, AT5G40490, AT5G40500, AT5G40510, AT5G40600, AT5G40605, AT5G40620, AT5G40630, AT5G40640, AT5G40645, AT5G40690, AT5G40700, AT5G40710, AT5G40720, AT5G40750, AT5G40790,
AT5G40800, AT5G40880, AT5G40900, AT5G40920, AT5G40960, AT5G41050, AT5G41100, AT5G41109, AT5G41110, AT5G41120, AT5G41130, AT5G41140, AT5G41170, AT5G41180, AT5G41190, AT5G41320, AT5G41330, AT5G41380, AT5G41401, AT5G41420, AT5G41430, AT5G41450, AT5G41460, AT5G41491, AT5G41494,
AT5G41580, AT5G41612, AT5G41630, AT5G41670, AT5G41680, AT5G41685, AT5G41690, AT5G41710, AT5G41730, AT5G41740, AT5G41760, AT5G41761, AT5G41765, AT5G41780, AT5G41800, AT5G41835, AT5G41850, AT5G41860, AT5G41890, AT5G41920, AT5G41940, AT5G41950, AT5G41980, AT5G42010, AT5G42050,
AT5G42060, AT5G42170, AT5G42200, AT5G42210, AT5G42220, AT5G42232, AT5G42250, AT5G42265, AT5G42310, AT5G42320, AT5G42330, AT5G42350, AT5G42360, AT5G42370, AT5G42405, AT5G42420, AT5G42430, AT5G42440, AT5G42450, AT5G42470, AT5G42504, AT5G42567, AT5G42570, AT5G42591, AT5G42610,
AT5G42620, AT5G42640, AT5G42655, AT5G42660, AT5G42670, AT5G42690, AT5G42720, AT5G42760, AT5G42770, AT5G42825, AT5G42830, AT5G42840, AT5G42860, AT5G42910, AT5G42930, AT5G42950, AT5G42955, AT5G43020, AT5G43035, AT5G43066, AT5G43100, AT5G43120, AT5G43175, AT5G43180, AT5G43190,
AT5G43211, AT5G43260, AT5G43310, AT5G43401, AT5G43420, AT5G43440, AT5G43460, AT5G43520, AT5G43530, AT5G43535, AT5G43590, AT5G43660, AT5G43695, AT5G43710, AT5G43745, AT5G43770, AT5G43820, AT5G43822, AT5G43870, AT5G43930, AT5G44010, AT5G44020, AT5G44040, AT5G44050, AT5G44060,
AT5G44080, AT5G44090, AT5G44150, AT5G44170, AT5G44220, AT5G44255, AT5G44286, AT5G44300, AT5G44320, AT5G44330, AT5G44345, AT5G44350, AT5G44360, AT5G44380, AT5G44390, AT5G44410, AT5G44416, AT5G44417, AT5G44440, AT5G44470, AT5G44490, AT5G44495, AT5G44500, AT5G44530, AT5G44540,
AT5G44555, AT5G44565, AT5G44572, AT5G44574, AT5G44575, AT5G44582, AT5G44590, AT5G44600, AT5G44680, AT5G44720, AT5G44730, AT5G44760, AT5G44770, AT5G44820, AT5G44860, AT5G44900, AT5G44910, AT5G44920, AT5G44980, AT5G45060, AT5G45095, AT5G45113, AT5G45170, AT5G45180, AT5G45190,
AT5G45200, AT5G45210, AT5G45240, AT5G45275, AT5G45276, AT5G45280, AT5G45290, AT5G45310, AT5G45350, AT5G45360, AT5G45410, AT5G45490, AT5G45500, AT5G45520, AT5G45530, AT5G45560, AT5G45580, AT5G45620, AT5G45630, AT5G45640, AT5G45650, AT5G45670, AT5G45700, AT5G45715, AT5G45720,
AT5G45730, AT5G45760, AT5G45775, AT5G45790, AT5G45840, AT5G45880, AT5G45905, AT5G45910, AT5G45960, AT5G46010, AT5G46040, AT5G46060, AT5G46070, AT5G46080, AT5G46090, AT5G46115, AT5G46150, AT5G46160, AT5G46200, AT5G46220, AT5G46230, AT5G46260, AT5G46310, AT5G46380, AT5G46390,
AT5G46417, AT5G46490, AT5G46500, AT5G46530, AT5G46550, AT5G46595, AT5G46600, AT5G46610, AT5G46640, AT5G46645, AT5G46650, AT5G46720, AT5G46730, AT5G46820, AT5G46870, AT5G46871, AT5G46873, AT5G46890, AT5G46900, AT5G46910, AT5G46940, AT5G46990, AT5G47020, AT5G47030, AT5G47050,
AT5G47060, AT5G47130, AT5G47160, AT5G47229, AT5G47250, AT5G47306, AT5G47310, AT5G47340, AT5G47350, AT5G47380, AT5G47400, AT5G47420, AT5G47440, AT5G47460, AT5G47480, AT5G47490, AT5G47510, AT5G47530, AT5G47540, AT5G47550, AT5G47600, AT5G47635, AT5G47690, AT5G47710, AT5G47800,
AT5G47818, AT5G47900, AT5G47920, AT5G48020, AT5G48040, AT5G48110, AT5G48140, AT5G48220, AT5G48240, AT5G48270, AT5G48310, AT5G48335, AT5G48340, AT5G48350, AT5G48360, AT5G48370, AT5G48420, AT5G48460, AT5G48480, AT5G48500, AT5G48530, AT5G48560, AT5G48570, AT5G48590, AT5G48655,
AT5G48657, AT5G48675, AT5G48710, AT5G48730, AT5G48775, AT5G48790, AT5G48900, AT5G48940, AT5G49040, AT5G49090, AT5G49110, AT5G49120, AT5G49138, AT5G49152, AT5G49170, AT5G49180, AT5G49210, AT5G49220, AT5G49260, AT5G49280, AT5G49301, AT5G49320, AT5G49350, AT5G49410, AT5G49430,
AT5G49525, AT5G49540, AT5G49580, AT5G49600, AT5G49640, AT5G49665, AT5G49690, AT5G49750, AT5G49760, AT5G49780, AT5G49860, AT5G49870, AT5G49900, AT5G49920, AT5G49950, AT5G49990, AT5G50010, AT5G50011, AT5G50012, AT5G50060, AT5G50070, AT5G50090, AT5G50100, AT5G50110, AT5G50111,
AT5G50120, AT5G50130, AT5G50140, AT5G50150, AT5G50170, AT5G50175, AT5G50180, AT5G50290, AT5G50310, AT5G50315, AT5G50335, AT5G50345, AT5G50360, AT5G50370, AT5G50450, AT5G50460, AT5G50500, AT5G50760, AT5G50805, AT5G50830, AT5G50860, AT5G50890, AT5G50910, AT5G50915, AT5G50930,
AT5G50970, AT5G51000, AT5G51055, AT5G51105, AT5G51130, AT5G51140, AT5G51180, AT5G51250, AT5G51280, AT5G51310, AT5G51370, AT5G51380, AT5G51390, AT5G51400, AT5G51470, AT5G51490, AT5G51500, AT5G51510, AT5G51520, AT5G51540, AT5G51560, AT5G51570, AT5G51580, AT5G51590, AT5G51730,
AT5G51740, AT5G51770, AT5G51780, AT5G51790, AT5G51840, AT5G51845, AT5G51880, AT5G51890, AT5G51910, AT5G51930, AT5G51950, AT5G52010, AT5G52050, AT5G52055, AT5G52070, AT5G52130, AT5G52140, AT5G52150, AT5G52180, AT5G52190, AT5G52220, AT5G52280, AT5G52410, AT5G52415, AT5G52420,
AT5G52430, AT5G52490, AT5G52500, AT5G52530, AT5G52540, AT5G52580, AT5G52620, AT5G52660, AT5G52680, AT5G52690, AT5G52710, AT5G52720, AT5G52750, AT5G52760, AT5G52770, AT5G52815, AT5G52820, AT5G52840, AT5G52850, AT5G52880, AT5G52890, AT5G52901, AT5G52930, AT5G52970, AT5G52975,
AT5G53010, AT5G53020, AT5G53030, AT5G53050, AT5G53080, AT5G53100, AT5G53110, AT5G53135, AT5G53144, AT5G53205, AT5G53240, AT5G53260, AT5G53270, AT5G53310, AT5G53320, AT5G53340, AT5G53360, AT5G53410, AT5G53420, AT5G53451, AT5G53480, AT5G53486, AT5G53490, AT5G53500, AT5G53540,
AT5G53570, AT5G53588, AT5G53590, AT5G53592, AT5G53600, AT5G53620, AT5G53710, AT5G53720, AT5G53730, AT5G53740, AT5G53742, AT5G53750, AT5G53770, AT5G53775, AT5G53780, AT5G53815, AT5G53880, AT5G53895, AT5G53905, AT5G53910, AT5G53920, AT5G53930, AT5G53940, AT5G53960, AT5G54000,
AT5G54020, AT5G54045, AT5G54050, AT5G54062, AT5G54067, AT5G54090, AT5G54095, AT5G54100, AT5G54130, AT5G54148, AT5G54150, AT5G54200, AT5G54210, AT5G54215, AT5G54240, AT5G54300, AT5G54360, AT5G54365, AT5G54370, AT5G54450, AT5G54520, AT5G54530, AT5G54540, AT5G54550, AT5G54560,
AT5G54569, AT5G54580, AT5G54585, AT5G54620, AT5G54660, AT5G54780, AT5G54820, AT5G54830, AT5G54860, AT5G54880, AT5G54910, AT5G54950, AT5G54980, AT5G54990, AT5G55010, AT5G55040, AT5G55055, AT5G55056, AT5G55125, AT5G55132, AT5G55180, AT5G55210, AT5G55330, AT5G55340, AT5G55400,
AT5G55430, AT5G55460, AT5G55550, AT5G55560, AT5G55620, AT5G55660, AT5G55670, AT5G55720, AT5G55770, AT5G55830, AT5G55840, AT5G55855, AT5G55860, AT5G55893, AT5G55896, AT5G55970, AT5G55980, AT5G56040, AT5G56050, AT5G56070, AT5G56075, AT5G56100, AT5G56120, AT5G56190, AT5G56200,
AT5G56220, AT5G56240, AT5G56260, AT5G56310, AT5G56370, AT5G56390, AT5G56400, AT5G56410, AT5G56420, AT5G56460, AT5G56570, AT5G56590, AT5G56610, AT5G56670, AT5G56690, AT5G56730, AT5G56745, AT5G56747, AT5G56770, AT5G56830, AT5G56840, AT5G56865, AT5G56880, AT5G56900, AT5G56960,
AT5G56975, AT5G57010, AT5G57040, AT5G57070, AT5G57080, AT5G57100, AT5G57120, AT5G57123, AT5G57170, AT5G57200, AT5G57210, AT5G57230, AT5G57250, AT5G57270, AT5G57290, AT5G57300, AT5G57330, AT5G57340, AT5G57345, AT5G57370, AT5G57391, AT5G57400, AT5G57480, AT5G57535, AT5G57567,
AT5G57570, AT5G57580, AT5G57655, AT5G57670, AT5G57700, AT5G57710, AT5G57760, AT5G57770, AT5G57830, AT5G57910, AT5G57950, AT5G57960, AT5G58000, AT5G58100, AT5G58110, AT5G58150, AT5G58160, AT5G58200, AT5G58300, AT5G58340, AT5G58390, AT5G58400, AT5G58410, AT5G58412, AT5G58420,
AT5G58480, AT5G58520, AT5G58530, AT5G58540, AT5G58620, AT5G58660, AT5G58680, AT5G58720, AT5G58740, AT5G58750, AT5G58784, AT5G58810, AT5G58820, AT5G58830, AT5G58840, AT5G58900, AT5G58920, AT5G58930, AT5G58950, AT5G58980, AT5G59020, AT5G59050, AT5G59070, AT5G59080, AT5G59100,
AT5G59130, AT5G59190, AT5G59210, AT5G59230, AT5G59305, AT5G59330, AT5G59350, AT5G59360, AT5G59395, AT5G59450, AT5G59460, AT5G59470, AT5G59490, AT5G59500, AT5G59540, AT5G59600, AT5G59650, AT5G59660, AT5G59662, AT5G59690, AT5G59700, AT5G59740, AT5G59760, AT5G59790, AT5G59940,
AT5G59970, AT5G59990, AT5G60000, AT5G60010, AT5G60050, AT5G60060, AT5G60070, AT5G60140, AT5G60150, AT5G60170, AT5G60190, AT5G60240, AT5G60250, AT5G60260, AT5G60280, AT5G60290, AT5G60310, AT5G60320, AT5G60335, AT5G60350, AT5G60370, AT5G60430, AT5G60460, AT5G60530, AT5G60548,
AT5G60580, AT5G60610, AT5G60615, AT5G60630, AT5G60680, AT5G60700, AT5G60710, AT5G60720, AT5G60730, AT5G60750, AT5G60760, AT5G60800, AT5G60840, AT5G60930, AT5G60945, AT5G60966, AT5G60978, AT5G60990, AT5G61040, AT5G61050, AT5G61100, AT5G61180, AT5G61240, AT5G61260, AT5G61280,
AT5G61290, AT5G61300, AT5G61330, AT5G61345, AT5G61350, AT5G61400, AT5G61450, AT5G61490, AT5G61495, AT5G61510, AT5G61540, AT5G61550, AT5G61570, AT5G61610, AT5G61620, AT5G61630, AT5G61660, AT5G61670, AT5G61680, AT5G61720, AT5G61750, AT5G61830, AT5G61835, AT5G61865, AT5G61880,
AT5G61890, AT5G61910, AT5G61920, AT5G61970, AT5G61990, AT5G61997, AT5G62030, AT5G62110, AT5G62130, AT5G62140, AT5G62150, AT5G62210, AT5G62240, AT5G62280, AT5G62330, AT5G62340, AT5G62350, AT5G62360, AT5G62370, AT5G62400, AT5G62420, AT5G62440, AT5G62460, AT5G62510, AT5G62550,
AT5G62560, AT5G62580, AT5G62650, AT5G62710, AT5G62720, AT5G62730, AT5G62760, AT5G62770, AT5G62780, AT5G62830, AT5G62840, AT5G62865, AT5G62890, AT5G62910, AT5G62930, AT5G63020, AT5G63040, AT5G63087, AT5G63130, AT5G63135, AT5G63145, AT5G63150, AT5G63170, AT5G63180, AT5G63190,
AT5G63220, AT5G63230, AT5G63240, AT5G63270, AT5G63350, AT5G63380, AT5G63410, AT5G63440, AT5G63500, AT5G63520, AT5G63630, AT5G63690, AT5G63820, AT5G63930, AT5G63940, AT5G63941, AT5G63960, AT5G64010, AT5G64100, AT5G64130, AT5G64160, AT5G64190, AT5G64220, AT5G64230, AT5G64250,
AT5G64270, AT5G64320, AT5G64341, AT5G64342, AT5G64343, AT5G64380, AT5G64395, AT5G64400, AT5G64401, AT5G64420, AT5G64430, AT5G64505, AT5G64541, AT5G64572, AT5G64600, AT5G64640, AT5G64650, AT5G64670, AT5G64680, AT5G64735, AT5G64790, AT5G64816, AT5G64830, AT5G64855, AT5G64910,
AT5G64950, AT5G65030, AT5G65100, AT5G65130, AT5G65166, AT5G65170, AT5G65180, AT5G65205, AT5G65207, AT5G65240, AT5G65305, AT5G65320, AT5G65340, AT5G65370, AT5G65380, AT5G65400, AT5G65445, AT5G65470, AT5G65480, AT5G65520, AT5G65530, AT5G65533, AT5G65535, AT5G65580, AT5G65600,
AT5G65609, AT5G65610, AT5G65615, AT5G65620, AT5G65650, AT5G65660, AT5G65676, AT5G65685, AT5G65687, AT5G65760, AT5G65820, AT5G65840, AT5G65860, AT5G65900, AT5G65910, AT5G65920, AT5G65960, AT5G66005, AT5G66053, AT5G66070, AT5G66180, AT5G66220, AT5G66240, AT5G66250, AT5G66260,
AT5G66270, AT5G66290, AT5G66310, AT5G66340, AT5G66370, AT5G66390, AT5G66420, AT5G66430, AT5G66440, AT5G66455, AT5G66470, AT5G66550, AT5G66558, AT5G66580, AT5G66600, AT5G66607, AT5G66650, AT5G66670, AT5G66710, AT5G66720, AT5G66740, AT5G66755, AT5G66770, AT5G66780, AT5G66790,
AT5G66816, AT5G66820, AT5G66840, AT5G66890, AT5G66940, AT5G66960, AT5G66980, AT5G67050, AT5G67090, AT5G67130, AT5G67150, AT5G67200, AT5G67290, AT5G67340, AT5G67350, AT5G67390, AT5G67410, AT5G67430, AT5G67455, AT5G67510, AT5G67540, AT5G67550, AT5G67610, AT5G67630, AT5MAT,
ATA1, ATA27, ATAF1, ATAF2, ATARD2, ATAUX2-11, ATB' DELTA, ATB' GAMMA, ATBCAT-5, ATBET12, ATBETAFRUCT4, ATBFRUCT1, ATC, ATCAD4, AtCaN2, AtCDC48C, ATCES1, ATCHR12, ATCHX1, ATCHX7, ATCS, ATCSA-1, ATCSLA09, ATCSLA15, ATCSLB05,
ATCSLC08, ATCTH, ATDUF1, ATE1, ATE2, ATE2F2, ATECP31, ATERDJ2A, ATERDJ2B, ATG18B, ATG18D, ATG2, ATG8B, ATG8C, ATG8F, ATG8H, ATGA2OX1, ATGLR1.2, ATGSTF13, ATH13, ATH9, ATHB-15, ATHB13, ATHM2, ATHM3,
ATHXK4, ATIM, AtIPCS1, AtIPCS2, AtIPCS3, ATK2, ATK3, ATK4, ATK5, AtkdsA1, ATKRS-1, ATL15, ATL1F, ATL2, ATL3, ATL4, ATL43, ATL4H, ATL5, ATL6, ATL8, ATLP-1, ATM, ATM1, ATM2,
ATMAK3, ATMAP4K ALPHA1, ATMAP65-6, ATMDAR2, ATMIN7, ATMND1, ATMPK8, ATMS1, AtMYB103, ATN, ATN1, ATNTH1, ATOBGM, ATOZI1, ATP-PRT1, ATP5, ATPC1, ATPC2, ATPD, ATPI4K ALPHA, ATPMEPCRB, ATPMEPCRC, ATPMEPCRD, AtPOT1a, ATPP2-B3,
ATPQ, ATPXG2, ATR1, ATR2, ATRAD17, ATRER1A, ATRER1C1, ATRX, AtRZ-1c, ATS1, ATS3, AtS40-3, ATS9, ATSAC1, ATSAC1B, ATSBT5.2, AtSec20, ATSIK, ATSK12, ATSMC2, ATSPO11-1, ATSRL1, ATSTE14B, ATSUV3, ATSYP24,
ATSYTF, ATTPPA, ATU2AF35A, ATWHY2, ATX1, ATX2, ATXR2, ATXRCC1, ATYKT62, AUD1, AUF1, AUF2, AUG2, AUG3, AUL1, AUR1, AUR2, AUR3, AUX1, AVA-P1, AVA-P4, AVP1, AXR1, AXR3, AXS2,
AZG1, AZG2, AZI1, B ALPHA, B120, B160, B70, BAC2, BAG1, BAG3, BAG5, BAG7, BAM1, BAM2, BAM3, BAM4, BAM5, BAM7, BARS1, BAS1, BASL, BASS2, BAT1, BAT5, BBC1,
BBD1, BBM, BBX10, BBX12, BBX13, BBX15, BBX16, BBX26, BBX27, BBX28, BBX30, BBX31, BBX32, BBX8, BCA5, BCAT-1, BCAT-2, BCAT3, BCAT7, BCB, BCCP2, BCDH BETA1, BCE2, BEE1, BEE3,
BEH3, BEH4, BEL1, BEL10, BEN1, BET10, BETA-OHASE 1, BETA-OHASE 2, BETA-VPE, BFT, BGAL1, BGAL10, BGAL12, BGAL14, BGAL16, BGAL17, BGAL2, BGAL3, BGAL4, BGAL5, BGAL7, BGAL8, BGAL9, BGL2, BGLU1,
BGLU10, BGLU15, BGLU17, BGLU18, BGLU19, BGLU21, BGLU22, BGLU24, BGLU27, BGLU28, BGLU29, BGLU31, BGLU32, BGLU35, BGLU36, BGLU42, BGLU43, BGLU45, BGLU46, BGLU47, BGLU8, bHLH071, bHLH093, BHLH100, BHLH101,
bHLH11, bHLH121, BHLH32, bHLH34, BHLH92, BIGYIN, BIM1, BIM3, BIN2, BIO1, BIOF, BIP1, BIR1, BIR6, BLH1, BLH2, BLH3, BLH4, BLH5, BLH7, BLH8, BLI, BLOS1, BLT, BME3,
BMY2, BNQ2, BOA, BOB1, BON2, BON3, BOP1, BOP2, BOR1, BOR5, BOU, BPA1, BPC1, BPC2, BPC5, BPC6, BPEp, BPM2, BPM3, BPM6, BPS1, BPS3, BR6OX1, BR6OX2, BRC1,
BRCA1, BRCA2(IV), BRD4, BRG1, BRG2, BRG3, BRH1, BRI1, BRIZ1, BRK1, BRL2, BRL3, BRX-LIKE3, BRXL4, BS14A, BSK1, BSK10, BSK3, BSK4, BSK5, BSK6, BSK7, BSL1, BSL2, BSL3,
BST1, BSU1, BT1, BT2, BT4, BTI2, BTI3, BUB3.2, BUBR1, BUD2, BUG22, BXL1, BXL2, BXL3, bZIP, bZIP2, bZIP23, BZIP25, BZIP27, bZIP3, bZIP4, bZIP42, bZIP44, bZIP48, bZIP5,
BZIP53, bZIP6, BZIP60, BZIP61, bZIP68, bZIP7, BZO1, BZR1, BZS1, c-NAD-MDH1, C/VIF2, C4H, CA1, CA2, CAB1, CAB2, CAB3, CAD1, CAD6, CAD9, CAF1, CAF1b, CAF2, CAK4, CALS1,
CALS5, CAM1, CAM3, CAM4, CAM5, CAM6, CAMBP25, CAMS1, CAN, CAND1, Cand2, Cand3, Cand6, Cand7, CAO, CARA, CARAB-AK-LYS, CARB, CaS, CAS1, CASP, CASP5, CAT1, CAT2, CAT3,
CAT4, CAT5, CAT6, CAT9, CAX1, CAX3, CAX5, CAX6, CAX7, CB5-A, CB5-B, CB5-C, CB5-E, CBF1, CBF4, CBL, CBL1, CBL10, CBL3, CBL5, CBL7, CBL8, CBP20, CBP60G, CBSX3,
CBSX4, CBSX5, CBSX6, CCB1, CCB3, CCB4, CCD1, CCD7, CCD8, CcdA, CCMH, CCoAOMT1, CCP1, CCP3, CCR1, CCR3, CCS, CCT, CCT1, CCT2, CDA1, CDC20.2, CDC27a, cdc2cAt, CDC48C,
CDEF1, CDF1, CDF2, CDF3, CDG1, CDKB1;1, CDKB1;2, CDKB2;1, CDKC2, CDKC;1, CDKE;1, CDL1, CDPK1, CDS4, CDS5, CDSP32, CDT1B, CEF, CEJ1, CEL2, CEL3, CEL5, CENP-C, CEP3, CER1,
CER10, CER2, CER3, CER4, CER7, CES, CES101, CESA1, CESA10, CESA2, CESA4, CESA5, CESA6, CEST, CEV1, CF9, CFM3A, CGA1, CGL1, CGLD27, CGR3, CH1, CHAL, CHAT, CHB3,
CHI, ChiC, CHLI1, CHLI2, CHLM, CHR1, CHR11, CHR18, CHR24, CHR34, CHR38, CHR4, CHR42, CHUP1, CHX11, CHX12, CHX14, CHX15, CHX16, CHX17, CHX19, CHX20, CHX21, CHX24, CHX26,
CHX27, CHX3, CHX4, CHX6A, CHX9, CIA2, CIB1, CIB5, cICDH, CID10, CID11, CID12, CID3, CID4, CID5, CID7, CID9, CINV1, CINV2, CIP7, CIP8, CIPK12, CIPK13, CIPK17, CIPK18,
CIPK19, CIPK2, CIPK21, CIPK22, CIPK23, CIPK25, CIPK26, CIPK3, CIPK4, CIPK5, CIPK7, CIPK8, CIPK9, CJD1, CK1, CKB1, CKB4, CKI1, ckl12, CKL13, CKL2, ckl3, CKL6, ckl7, ckl8,
CKX1, CKX2, CKX3, CKX4, CKX5, CKX7, CLA1, CLASP, CLC-A, CLC-C, CLC-E, CLC2, CLE1, CLE11, CLE18, CLE19, CLE2, CLE21, CLE25, CLE26, CLE27, CLE4, CLE40, CLE41, CLE42,
CLE43, CLE45, CLE5, CLE7, CLE9, CLH1, CLL1, CLO4, CLP2, CLPB2, CLPB3, CLPB4, CLPC1, CLPP4, CLPP5, CLPP6, CLPR4, CLPS3, CLPS5, CLPX, CLS, CLT1, CLT2, CLT3, CLUB,
CLV1, CLV2, CLV3, CM1, CM3, CML23, CML37, CML38, CML41, CML42, CML43, CMPG2, CMT1, CMT2, CMT3, CNBT1, CNGC1, CNGC10, CNGC12, CNGC13, CNGC15, CNGC16, CNGC17, CNGC3, CNGC4,
CNGC5, CNGC6, CNGC7, CNGC8, CNGC9, CNI1, CNX1, CNX2, CNX3, CNX5, COAD, COB, COBL1, COBL10, COBL5, COBL7, COBL8, COG0212, COI1, COL4, COL5, COL9, COP1, COP13, COP8,
COP9, COPT3, COPT6, COQ3, COR15B, COR27, COR413-PM1, COR413-PM2, COR413IM1, COR47, COX10, COX19-1, COX6B, CP1, CP12-2, CP29, CP31B, CPC, CPD, cpHsc70-1, cpHsc70-2, CPI1, CPISCA, CPK1, CPK15,
CPK16, CPK17, CPK18, CPK2, CPK20, CPK23, CPK27, CPK29, CPK31, CPK32, CPK34, CPK5, CPK9, CPL1, CPL2, CPL3, CPL4, CPL5, CPN20, Cpn60beta3, CPNIFS, CPR1, CPSF160, CPSF30, CPSF73-II,
CPSRP54, CPT, cPT4, cPT6, cPT8, CPZ, CR4, CR88, CRA1, CRC, CRCK2, CRCK3, CRF1, CRF10, CRF11, CRF2, CRF3, CRF4, CRF9, CRK, CRK10, CRK12, CRK13, CRK14, CRK16,
CRK2, CRK23, CRK24, CRK25, CRK26, CRK27, CRK28, CRK29, CRK3, CRK30, CRK31, CRK32, CRK34, CRK39, CRK40, CRK42, CRK5, CRK7, CRL, CRLK1, CRLK2, CRN, CRR2, CRR21, CRR28,
CRR42, CRS1, CRT1, CRT1a, CRU2, CRU3, CRY1, CRY2, CSD2, CSDP1, CSI1, CSK, CSLA01, CSLA02, CSLA03, CSLA07, CSLA14, CSLB03, CSLB04, CSLB06, CSLC12, CSLC5, CSLC6, CSLD2, CSLD3,
CSLD5, CSLD6, CSLE1, CSLG1, CSLG2, CSLG3, CSN5A, CSN5B, CSN6A, CSN6B, CSP3, CSR1, CST, CSTF64, CSTF77, CSY1, CSY2, CSY3, CSY5, CTC1, CTEXP, CTF18, CTF2B, CTL2, CuAO1,
CUC1, CUC2, CUC3, CUL2, CUL3, CUL3B, CUL4, CVL1, CVP2, CW14, CW7, CW9, CWINV2, cwINV4, CWINV5, CWLP, CXE17, CXE18, CXE20, CXE5, CXIP1, CXIP2, CXXS1, CYB-1, CYC1BAT,
CYC3B, CYCA1;1, CYCA1;2, CYCA2;1, CYCA2;3, CYCB1;1, CYCB1;3, CYCB1;4, CYCB1;5, CYCB2;1, CYCB2;2, CYCB2;3, CYCB2;4, CYCB3;1, CYCD1;1, CYCD2;1, CYCD3;3, CYCD4;1, CYCD5;1, CYCD7;1, CYCH;1, CYCJ18, CYCP2;1, cycp3;1, CYCP3;2,
CYCP4;1, CYCP4;2, CYCP4;3, CYCT1;1, CYCT1;3, CYL1, CYN, CYP38, CYP5, CYP702A2, CYP702A3, CYP702A4P, CYP702A7P, CYP705A1, CYP705A12, CYP705A13, CYP705A2, CYP705A20, CYP705A21, CYP705A24, CYP705A30, CYP705A5, CYP705A8, CYP705A9, CYP706A1,
CYP706A3, CYP706A4, CYP706A5, CYP707A1, CYP707A3, CYP708A1, CYP708A2, CYP709B1, CYP709B2, CYP709B3, CYP71, CYP710A1, CYP710A2, CYP710A3, CYP710A4, CYP711A1, CYP714A2, CYP715A1, CYP716A2, CYP71A12, CYP71A13, CYP71A15, CYP71A16, CYP71A18, CYP71A19,
CYP71A24, CYP71A28, CYP71B14, CYP71B18, CYP71B19, CYP71B2, CYP71B20, CYP71B21, CYP71B22, CYP71B23, CYP71B24, CYP71B26, CYP71B27, CYP71B30P, CYP71B33, CYP71B34, CYP71B37, CYP71B5, CYP71B6, CYP71B7, CYP71B8, CYP721A1, CYP722A1, CYP72A8, CYP72A9,
CYP735A1, CYP735A2, CYP76C2, CYP76C4, CYP76C6, CYP76C7, CYP77A4, CYP77A9, CYP77B1, CYP78A10, CYP78A5, CYP78A6, CYP78A7, CYP78A8, CYP78A9, CYP79A3P, CYP79B3, CYP79C2, CYP79F2, CYP81D11, CYP81D4, CYP81D5, CYP81D6, CYP81D8, CYP81F2,
CYP81F3, CYP81H1, CYP81K2, CYP82C2, CYP82C3, CYP82F1, CYP83A1, CYP86A1, CYP86A2, CYP86A4, CYP86A7, CYP86A8, CYP87A2, CYP89A2, CYP90D1, CYP93D1, CYP94B1, CYP94B2, CYP94B3, CYP94C1, CYP94D1, CYP94D2, CYP96A10, CYP96A12, CYP96A15,
CYP96A2, CYP96A9, CYP97A3, CYP97B3, CYP98A9, CYS2, CYSB, CYSC1, CYSD1, CYSD2, CYT1, CYTC6A, CZF1, D-CDES, D27, D2HGDH, D6PK, DA1, DAC, DAD1, DAD2, DAF1, DAG1, DAG2, DAL1,
DAN1, DAR2, DAR3, DAR4, DAR7, DAU1, DAU2, DAW1, DAYSLEEPER, DAZ1, DAZ2, DAZ3, DBP1, DCF, DCI1, DCL1, DCL2, DCL3, DCP1, DCP5, DCP5-L, DDB1A, DDB2, ddf2, DDI1,
DEAR2, DEAR3, DECOY, DEG1, DEG10, DEG11, DEG13, DEG14, DEG3, DEG7, DEG8, DEG9, DEL2, DEL3, DELTA-OAT, DELTA-TIP, DELTA-VPE, DER1, DER2.1, DES-1-LIKE, DES1, DET1, DET2, DET3, DEX1,
DFB, DFC, DFD, DFL1, DFL2, DGAT2, DGAT3, DGD2, DGK4, DGK7, DGL, DGL1, DGR2, DHAR1, DHAR3, DHNAT1, DHS, DHS1, DHS2, DI21, DIC3, DIM1A, DIN10, DIN11, DIN9,
DIR1, DIR5, DIR6, DIS2, DiT1, DiT2.2, DJ1B, DJ1C, DL1E, DLAH, DME, DML1, DML2, DML3, DMP2, DMP7, DMR6, DND1, DNF, DNMT2, DOF1, DOF2, DOF2.4, DOF4.3, DOF4.5,
DOF4.7, DOF6, DOG1, DOR, DOT1, DOT3, DOT5, DOX1, DPA, DPA4, DPB, DPBF2, DPD1, DPE1, DPE2, DPL1, DPMS2, DPMS3, DRB3, DRB5, DREB1A, DREB2B, DREB2C, DRG1, DRH1,
DRIP1, DRIP2, DRL1, DRM3, DRNL, DRP3A, DRP3B, DRP4A, DRP4B, DRP4C, DRP5A, DRS1, DRT100, DRT102, DRT111, DSK2, DSS1(I), DSS1(V), DTA2, DTX35, DUF 10, DUF2, DUF5, DUF6, DUF7,
DUF8, DUF9, DUO1, DUO3, DUR3, DWA2, DWA3, DWF1, DWF4, DXPS3, DYL1, DYT1, DYW1, E12A11, E13L3, E2F3, EARLI1, EB1C, EBF1, EBF2, EBP, EBS1, EBS5, EC1.5, ECA2,
ECA3, ECB2, ECH2, ECHIA, ECIP1, ECP63, ECS1, ECT3, ECT5, ECT6, ECT7, ECT8, EDA1, EDA11, EDA12, EDA18, EDA2, EDA25, EDA30, EDA32, EDA34, EDA36, EDA4, EDA40, EDA7,
EDD1, EDE1, EDF3, EDL2, EDM2, EDR1, EDR2, EDS1, EDS16, EDS5, eEF-1Bb1, EER4, EER5, EFE, EFR, EFS, EGL3, EGY1, EGY3, EHB1, EHD1, EHD2, EID1, EIF2, EIF2 ALPHA,
EIF2 GAMMA, EIF3B-2, EIF3C, EIF3G2, EIF3K, EIF4B2, EIF4E, eIF4E3, EIF4G, eIF6A, eIF6B, eIFiso4G1, EIL2, EIL3, EIN2, EIN4, EIR1, ELF3, ELF4-L1, ELF4-L3, ELF4-L4, ELF5A-1, ELF7, ELF8, ELI3-1,
ELI3-2, ELIP1, ELIP2, ELM1, ELO1, ELO3, ELP, ELP1, ELP2, EM1, EMB1006, emb1067, EMB1075, EMB1135, EMB1144, emb1187, emb1211, EMB1241, EMB1270, emb1273, EMB1290, EMB1303, emb1345, emb1379, emb1441,
EMB1444, EMB1467, emb1507, EMB1674, emb1703, emb1796, EMB1865, EMB1873, EMB1895, emb1997, EMB2001, EMB2016, EMB2024, EMB2083, emb2171, EMB2219, EMB2261, EMB2271, EMB2369, emb2386, emb2394, emb2410, emb2411, EMB2421, emb2444,
EMB2453, emb2458, EMB25, EMB2656, EMB269, EMB2730, emb2731, emb2734, EMB2753, EMB2754, EMB2757, EMB2758, EMB2759, EMB2763, EMB2768, EMB2769, EMB2773, EMB2775, EMB2785, EMB2786, EMB2795, EMB2804, EMB2813, EMB2816, EMB3003,
EMB3006, EMB3012, EMB3101, EMB3103, EMB3108, EMB3111, EMB3113, EMB3114, EMB3126, EMB3127, EMB3129, EMB3131, EMB3135, EMB3136, EMB3141, EMB3142, EMB3144, EMB3147, EMB93, EMB976, EME1A, EME1B, EML3, EML4, EMS1,
ENO1, ENODL1, ENODL10, ENODL12, ENODL13, ENODL14, ENODL15, ENODL16, ENODL18, ENODL19, ENODL2, ENODL20, ENODL22, ENODL5, ENODL6, ENODL9, ENT4, ENT6, ENT7, EOL2, EP1, EPF2, ERCC1, ERD1, ERD2,
ERD2B, ERD4, ERD5, ERD6, ERD7, ERDL6, ERF-1, ERF1, ERF104, ERF11, ERF12, ERF13, ERF14, ERF15, ERF3, ERF38, ERF4, ERF5, ERF6, ERF7, ERF71, ERF73, ERF8, ERF9, ERG28,
ERH3, ERL1, ERL2, ERO1, ERO2, ESB1, ESC, ESE1, ESE2, ESE3, ESK1, ESL1, ESM1, ESP, ESP3, ESP4, ESR1, ET2, ETC2, ETFALPHA, ETFBETA, ETFQO, ETG1, ETO1, ETP1,
ETR1, ETR2, EULS3, EX2, EXGT-A3, EXL2, EXL3, EXL4, EXL5, EXLA1, EXO, EXO70A2, EXO70A3, EXO70B2, EXO70C1, EXO70C2, EXO70D1, EXO70D2, EXO70D3, EXO70E1, EXO70F1, EXO70G2, EXO70H1, EXO70H2, EXO70H3,
EXO70H6, EXO70H7, EXO70H8, EXO84B, EXP26, EXP3, EXPA1, EXPA10, EXPA12, EXPA13, EXPA14, EXPA15, EXPA16, EXPA17, EXPA18, EXPA2, EXPA21, EXPA4, EXPA5, EXPA6, EXPA7, EXPA8, EXPA9, EXPB1, EXPB2,
EXPB3, EXPB5, EXT13, EXT3, EXT4, F3H, F8H, FAB1C, FAB1D, FAC19, FACE2, FAD2, FAD3, FAD6, FAD7, FAD8, FADA, FAF2, FAF3, FAF4, FAH1, FAMT, FANCM, FAP1, FAP2,
FAP3, FAR1, FAR5, FAR7, FAR8, FAS1, FAS4, FaTA, FATB, FBA1, FBA4, FBA5, FBA6, FBA7, FBD1, FBH2, FBH4, FBL17, FBP7, FBR12, FBS1, FBS2, FBS4, FBW2, FC1,
FC2, FCA, FD, FD1, FdC1, FdC2, FDH, FDM1, FDM3, FDM4, FEI1, FEI2, FER, Fes1A, Fes1B, Fes1C, FEY, FH19, FH3, FH4, FH6, FHL, FHY1, FHY3, FIB,
FIB2, FIB4, FIE, FIO1, FIP1, FIP1[V], FIP2, FIS1B, FIS2, FK, FKBP12, FKBP13, FKBP53, FKD1, FKF1, FLA1, FLA10, FLA11, FLA13, FLA14, FLA15, FLA17, FLA18, FLA2, FLA20,
FLA3, FLA5, FLA7, FLC, FLK, FLN1, FLP, FLP1, FLR1, FLS1, FLS2, FLS3, FLS4, FLS5, FLS6, FMA, FMO, FMO GS-OX1, FMO GS-OX2, FMO GS-OX3, FMO GS-OX4, FMO1, FNR1, FOLB2, FOLB3,
FOP1, FP3, FP6, FPA, FPF1, FQR1, FRA1, FRA3, FRA8, FRD3, FRK1, FRL2, FRO1, FRO2, FRO3, FRO4, FRO8, FRS1, FRS10, FRS12, FRS2, FRS6, FRS7, FRS8, FRS9,
FRU, FRUCT5, FSD1, FSD3, FT, FTIP1, FTM1, FTRA1, ftsh10, FTSH12, ftsh3, FTSH6, ftsh7, ftsh9, FU, FUG1, FUR1, FUS12, FUS3, FUS5, FUS9, FUT12, FUT13, FUT4, FUT6,
FWA, FY, FYD, FZL, G-TMT, G18E, G18F, G2484-1, G3Pp1, G3Pp3, G3Pp5, G4, G6PD4, G6PD5, GA1, GA2, GA20OX1, GA20OX2, GA20OX3, GA20OX4, GA20OX5, GA2OX2, GA2OX4, GA2OX5, GA2OX8,
GA3, GA3OX1, GA3OX2, GAD, GAD3, GAD4, GAE1, GAE2, GAE5, GAE6, GAF1, GALS1, GALS2, GALS3, GALT1, GAMMA CA1, GAMMA CA2, GAMMA CA3, GAMMA-ADAPTIN 1, GAMMA-H2AX, GAMMA-TIP, GAMT1, GAMT2, GAPA, GAPB,
GAPC1, GAPC2, GAS41, GASA2, GASA3, GASA4, GASA6, GATA10, GATA11, GATA12, GATA14, GATA16, GATA17, GATA19, GATA2, GATA20, GATA29, GATA3, GATA4, GATA5, GATA6, GATA7, GATA9, GATL10, GATL2,
GATL3, GATL4, GATL5, GATL6, GATL7, GAUT11, GAUT12, GAUT14, GAUT15, GAUT2, GAUT6, GBF1, GBF2, GBF3, GBF6, GBSS1, GC1, GC2, GC4, GC5, GC6, GCD1, GCL2, GCN2, GCP1,
GCP4, GCT, GDAP1, GDH1, GDH3, GDI, GDI1, GDPD3, GDPD6, GDU2, GDU3, GDU5, GDU7, GEA6, GEK1, GEM, GER1, GEX3, GFAT, GGH2, GGH3, GGP1, GGP3, GGPS2, GGPS4,
GGPS6, GGR, GGT1, GGT2, GGT3, GGT4, GH3.1, GH3.17, GH3.3, GH3.9, GH9B1, GH9B12, GH9B13, GH9B14, GH9B15, GH9B17, GH9B18, GH9B7, GH9B8, GH9C1, GH9C2, GH9C3, GHS1, GID1B, GIL1,
GIS, GIS2, GK-1, GL2, GLB1, GLC, GLCAK, GlcNAc1pUT1, GlcNAc1pUT2, GLDP1, GLDP2, GLE1, GLIP1, GLIP2, GLIP4, GLIP5, GLIP6, GLK2, GLL22, GLN1;4, GLOX1, GLP10, GLP4, GLP7, GLP8,
GLP9, GLR1.1, GLR1.3, GLR2, GLR2.3, GLR2.4, GLR2.8, GLR2.9, GLR3.3, GLR3.4, GLR3.5, GLT1, GLTP1, GLU1, GLUR2, GLX1, GLX2-1, GLX2-4, GLX2-5, GLY1, GLY2, GLY3, GLYI4, GLYR1, GLYR2,
GME, GMI1, GN, GNC, GNL2, GOA, GolS1, GolS10, GolS2, GolS3, GolS4, GolS6, GolS7, GONST1, GONST4, GOS12, GOX2, GP ALPHA 1, GPAT1, GPAT2, GPAT3, GPAT4, GPAT5, GPAT6, GPAT7,
GPAT8, GPCR, GPDHC1, GPDHp, GPK1, GPP1, GPS1, GPT1, GPT2, GPX1, GPX2, GPX4, GPX6, GPX8, GR, GR-RBP1, GR-RBP2, GR-RBP5, GR-RBP6, GR1, GRF11, GRF13, GRF2, GRF3, GRF4,
GRF5, GRF6, GRF7, GRF8, GRF9, GRH1, GRI, GRIK1, GRIK2, GRL, GRP14, GRP16, GRP18, GRP20, GRP23, GRP3S, GRP4, GRV2, GRX4, GRXC2, GRXS13, GSA1, GSA2, GSH1, GSK1,
GSL04, GSL09, GSL11, GSL12, GSL8, GSNAP, GSO1, GSO2, GSR 1, GSR2, GSTF12, GSTF14, GSTF2, GSTF3, GSTF6, GSTL2, GSTL3, GSTT2, GSTT3, GSTU1, GSTU12, GSTU18, GSTU19, GSTU24, GSTU25,
GSTU26, GSTU27, GSTU28, GSTU3, GSTU6, GSTU8, GSTU9, GSTZ1, GT-1, GT13, GT18, GT2, GT72B1, GTA2, GTE2, GTE3, GTE7, GTE8, GTG2, GTL1, GTR1, GTR2, GulLO2, GulLO3, GulLO4,
GulLO5, GulLO6, GUN1, GUS2, GUS3, GUT15, GXM2, GXM3, GXMT1, GYRA, GYRB1, GYRB2, GYRB3, HA1, HA11, HA2, HA3, HA4, HA5, HA8, HA9, HAB2, HAC1, HAC12, HAC2,
HAC5, HAE, HAF2, HAG1, HAG2, HAI1, HAI2, HAM1, HAM2, HAM4, HAOX1, HAOX2, HAP13, HAP2, HAT14, HAT22, HAT3, HAT3.1, HAT9, HB-1, HB-12, HB-2, HB-3, HB-7, HB-8,
HB16, HB17, HB21, HB22, HB23, HB24, HB25, HB28, HB30, HB31, HB34, HB4, HB40, HB5, HB51, HB53, HB6, HBI1, HBP1, HBP5, HBT, HCA2, HCC1, HCC2, HCD1,
HCF101, HCF107, HCF136, HCF152, HCF153, HCF164, HCF173, HCF208, HCF243, HCF244, HCS1, HD2C, HDA05, HDA15, HDA18, HDA3, HDA7, HDA9, HDG1, HDG11, HDG12, HDG3, HDG4, HDG8, HDG9
